Organism: Arabidopsis thaliana
Source: Gene Ontology annotations
Aspect: biological process
Evidence codes: IEA electronic annotation

Genes annotated directly (1):
- AT4G29630 (Cytidine/deoxycytidylate deaminase family protein): involved in, IEA

Further genes annotated to more specific terms (64):
- ZEU1 (P-loop containing nucleoside triphosphate hydrolases superfamily protein)
- CARA (carbamoyl phosphate synthetase A)
- PYD1 (pyrimidine 1)
- UKL2 (uridine kinase-like 2)
- AT3G24030 (hydroxyethylthiazole kinase family protein)
- AT4G29600 (Cytidine/deoxycytidylate deaminase family protein)
- AT4G29530 (Pyridoxal phosphate phosphatase-related protein)
- AT3G60961 (P-loop containing nucleoside triphosphate hydrolases superfamily protein)
- THI1 (thiazole biosynthetic enzyme, chloroplast (ARA6) (THI1) (THI4))
- AT3G60180 (P-loop containing nucleoside triphosphate hydrolases superfamily protein)
- AT2G34890 (CTP synthase family protein)
- emb2742 (CTP synthase family protein)
- AT3G10030 (aspartate/glutamate/uridylate kinase family protein)
- AT1G17410 (Nucleoside diphosphate kinase family protein)
- UPS2 (ureide permease 2)
- AT4G29620 (Cytidine/deoxycytidylate deaminase family protein)
- THY-1 (thymidylate synthase 1)
- AT4G23900 (Nucleoside diphosphate kinase family protein)
- UPS1 (ureide permease 1)
- AT4G20320 (CTP synthase family protein)
- AT4G23895 (Pleckstrin homology (PH) domain-containing protein)
- AT4G25280 (P-loop containing nucleoside triphosphate hydrolases superfamily protein)
- UKL5 (uridine kinase-like 5)
- TH1 (thiamine biosynthesis protein)
- TK1b (Thymidine kinase)
- PYR4 (pyrimidin 4)
- DUT1 (DUTP-PYROPHOSPHATASE-LIKE 1)
- CDA1 (cytidine deaminase 1)
- AT3G54470 (uridine 5'-monophosphate synthase / UMP synthase (PYRE-F) (UMPS))
- PYD2 (pyrimidine 2)
- UKL3 (uridine kinase-like 3)
- ALDH6B2 (aldehyde dehydrogenase 6B2)
- PEN3
- AT1G30820 (CTP synthase family protein)
- NCS1 (permease, cytosine/purines, uracil, thiamine, allantoin family protein)
- RSW10 (Ribose 5-phosphate isomerase, type A protein)
- NDPK3 (nucleoside diphosphate kinase 3)
- AT1G49350 (pfkB-like carbohydrate kinase family protein)
- AT4G29640 (Cytidine/deoxycytidylate deaminase family protein)
- THY-2 (thymidylate synthase 2)
- AT4G29610 (Cytidine/deoxycytidylate deaminase family protein)
- UPP (uracil phosphoribosyltransferase)
- THIC (thiaminC)
- PYRD (pyrimidine d)
- AT4G29570 (Cytidine/deoxycytidylate deaminase family protein)
- TK1a (Thymidine kinase)
- BETA-UP (beta-ureidopropionase)
- AT4G29580 (Cytidine/deoxycytidylate deaminase family protein)
- PYR6 (P-loop containing nucleoside triphosphate hydrolases superfamily protein)
- AT2G21550 (Bifunctional dihydrofolate reductase/thymidylate synthase)
- AT3G18680 (Amino acid kinase family protein)
- UKL4 (uridine kinase-like 4)
- AT3G16990 (heme oxygenase-like, multi-helical)
- NDPK2 (nucleoside diphosphate kinase 2)
- UK/UPRT1 (uridine kinase/uracil phosphoribosyltransferase 1)
- PYRB (PYRIMIDINE B)
- AT3G25400 (dCTP pyrophosphatase-like protein)
- AT5G32470 (heme oxygenase-like, multi-helical)
- URH1 (uridine-ribohydrolase 1)
- AT4G02120 (CTP synthase family protein)
- TPK1 (thiamine pyrophosphokinase1)
- TPK2 (thiamine pyrophosphokinase 2)
- AT4G29650 (Cytidine/deoxycytidylate deaminase family protein)
- NDPK1 (nucleoside diphosphate kinase)

GO term: pyrimidine-containing compound metabolic process
The chemical reactions and pathways involving a pyrimidine-containing compound, i.e. any compound that contains pyrimidine or a formal derivative thereof.
Identifier: GO:0072527
Synonyms: pyrimidine and derivative metabolic process; pyrimidine-containing compound metabolism
Parent terms: is a metabolic process
Child terms with annotated genes: pyrimidine nucleobase metabolic process (21); pyrimidine nucleoside metabolic process (14); pyrimidine nucleotide metabolic process (36); thiamine-containing compound metabolic process (9); pyrimidine-containing compound biosynthetic process (57); pyrimidine-containing compound catabolic process (16)
